Gene set: Serous Tubal Intraepithelial Carcinoma
Species: Homo sapiens
Database: Harmonizome dataset DisGeNET Gene-Disease Associations
Link: https://www.disgenet.org/browser/0/1/0/C4287589
Set type: disease
Association: gene-disease associations curated from genetic association studies
Measurement: genetic association by data aggregation from genome-wide association and other genetic association studies

Genes (31):
- TOP2A (DNA topoisomerase II alpha)
- MIB1 (MIB E3 ubiquitin protein ligase 1)
- WT1 (WT1 transcription factor)
- PRKCI (protein kinase C iota)
- BRCA2 (BRCA2 DNA repair associated)
- LEF1 (lymphoid enhancer binding factor 1)
- TP53 (tumor protein p53)
- PGR (progesterone receptor)
- BAX (BCL2 associated X, apoptosis regulator)
- SOX2 (SRY-box transcription factor 2)
- BRCA1 (BRCA1 DNA repair associated)
- IMP3 (IMP U3 small nucleolar ribonucleoprotein 3)
- UBXN11 (UBX domain protein 11)
- TET1 (tet methylcytosine dioxygenase 1)
- GAPDH (glyceraldehyde-3-phosphate dehydrogenase)
- TERF2 (telomeric repeat binding factor 2)
- CCNE1 (cyclin E1)
- ADAMTS13 (ADAM metallopeptidase with thrombospondin type 1 motif 13)
- FOXP3 (forkhead box P3)
- CTNNB1 (catenin beta 1)
- NTS (neurotensin)
- BCL2L11 (BCL2 like 11)
- ALDH1A1 (aldehyde dehydrogenase 1 family member A1)
- MKI67 (marker of proliferation Ki-67)
- PAX8 (paired box 8)
- ADRM1 (ADRM1 26S proteasome ubiquitin receptor)
- TP53BP1 (tumor protein p53 binding protein 1)
- BCL2 (BCL2 apoptosis regulator)
- STMN1 (stathmin 1)
- TBPL1 (TATA-box binding protein like 1)
- CDKN2A (cyclin dependent kinase inhibitor 2A)
